Bladder
Homo sapiens, Enrichr library Jensen TISSUES

Set type: genes or proteins expressed in a tissue or cell type
Resource: http://tissues.jensenlab.org/

Genes (443):
TRAM1, TMBIM6, RPL21, SRSF2, RPS3A, GGCT, ALDH1A1, PPIA, HIBADH, ENAH, RPN1, MATR3, EIF3M, BZW1, HNRNPDL, PCNA, BTF3, WARS1, YWHAQ, PGAM1, RPL7, PGK1, GATM, CCT3, SQSTM1,
MYH9, EIF4E, B2M, RFC4, CCT7, COL1A1, EEF1B2, LAMP1, ALDH3B2, RPLP0, IK, LDHA, STAT1, KRT8, PRDX3, SKAP2, PRKCSH, ANXA2, CBX3, NPC2, ACTR3, EIF3I, PSMA6, MRPL50, AP2M1,
PTGES3, CUZD1, MMADHC, NIFK, DDOST, SELENOT, CCDC90B, PSMA3, UBE2D3, PPP1CB, RPL12, RPL5, FOSL2, FABP4, RPL10, RSRP1, TUBA1B, HMGN2, CD164, ANXA4, SLC25A5, OLFM4, TCEAL9, KRT6B, VPS29,
CRIPT, DDIT4, PKM, TRMT1, BCAS2, STMN1, PEA15, SCP2, SRSF11, HINT1, HNRNPC, ITM2C, ACTB, PLSCR1, TMPRSS2, BLCAP, TMBIM1, COASY, ARHGDIB, RPL4, RPSA2, HIF1A, ASAH1, CDK5RAP3, PSMA4,
CACYBP, SARDH, PDCD10, COL3A1, PPP1CC, HSP90AA1, SERP1, GLUL, SAT1, KRT17, SDHD, RPL14, PABPC1, SCD, CANX, SGK1, MYL12B, HLA-DRA, RPL15, FBLN1, RPL8, RHOA, RPL18, CAPRIN1, RPS20,
SDCBP, DHRS2, TXNDC9, CD59, GPX2, CDRT4, EEF2, ANXA1, CCDC91, CCDC7, STRAP, DPM1, HSPD1, GNAS, ATP5F1A, SELENOF, HNRNPH1, NAP1L1, IST1, ANAPC13, CALM3, TM9SF2, SRSF1, ODF2L, HLA-B,
IFIT3, GRN, PRSS8, SLC25A6, TFRC, PERP, CENPK, GOT2, ABI1, CD46, KRT14, CHMP5, NEURL1, HNRNPAB, RPL31, ITGA3, RNF10, AKR1C3, SRRM2, XRCC5, FDFT1, CYCS, CAPZA1, H3-3B, SUMO2,
TNFRSF1A, SOD2, REG1B, SLC25A3, RTCB, TNC, ZNF207, APLP2, HNRNPK, HSPA9, COL17A1, DDX5, ARF1, IGF2, TMSB4X, ALDOA, CCNC, TMED2, ITGAV, QARS, LMNA, CNIH1, VIM, IGFBP3, GNAI3,
YWHAB, CIRBP, SERPINH1, TXNIP, DEAF1, NPM1, SERBP1, YARS1, RACK1, SEPTIN2, SLC3A2, HSPA8, ACADVL, HPGD, FTH1, PRDX1, CD44, TATDN1, SRSF3, EIF4E2, EIF3E, ATP5MC2, NDUFA9, CCNG1, MST1,
GHITM, RPS7, EIF3D, HNRNPA2B1, MBNL1, FXYD3, CTSB, KRT6A, MDH1, PPP2R1A, UBE2V2, C1D, IDI1, ALB, SEPTIN7, H3-3A, PCLAF, NDRG1, REG3A, C12orf43, REG1A, RBMX, DYNLL1, IDH1, ITM2B,
ANXA8L1, CCT2, CDC42, DAP, UBE2V1, USP1, SERPING1, KRT7, CFL1, TBL1XR1, HNRNPF, CALR, RPL11, RPL36A, MORF4L2, DEPP1, ZFAND6, RPL23A, MYL12A, ALG13, CRP, TCP1, KTN1, DAZAP2, RPS11,
VRK1, CLDN1, ACTG1, DECR1, EIF4B, RPS19, RPLP1, BGN, CSE1L, ATP5F1C, GAPDH, CALM2, SP100, FN1, YWHAE, HLA-C, POLR2K, KRT19, EEF1A1, MLF1, SMIM14, HIGD1A, CCT5, SERPINA3, UGT1A4,
NUCKS1, UBB, ATP5F1B, PTMA, HLA-DQA1, BRD2, HSP90AB1, MPZL2, SUMO3, ELF3, PRSS1, NDUFB5, MCM2, MORF4L1, HMGB1, SHISA5, LAD1, PTPRF, HADHA, ARL6IP5, HLA-DQB1, ENO1, GDI2, CAP1, SET,
RAB11A, SUMO1, NQO1, KRT5, HNRNPA1, RPS5, DST, RPS6, TMEM126B, S100A11, HLA-A, YWHAZ, LDHB, P4HB, NARS1, EIF2A, RPL41, GP2, NDUFA5, RPL6, SMARCA5, CELA3A, SKP1, C1S, RAP1B,
PNLIPRP1, ATP6V1G1, PPWD1, MGST1, RTN4, EIF2AK1, CSDE1, KRT18, ITGA5, RAD21, TPT1, ATP5MG, CAPZA2, RAN, TIMM17A, PPP2CA, RPS3, OLA1, AKR1C1, TUT1, EIF3L, UBC, SYPL1, RPL3, RGPD4,
HNRNPU, ATP5PB, GOLPH3, PPIB, TMEM167A, CNN3, TNFRSF21, CMPK1, OSTC, SRSF5, GPI, HSPA1A, TMEM123, CD74, RSL24D1, VAMP3, CTNNB1, CSRP1, SARAF, EWSR1, ARL6IP1, SLC35A2, BCAR1, RPS4X, RAC1,
LAP3, EIF4G2, SRSF7, BHLHE40, LITAF, PDIA3, MED4, ARF4, TPI1, CTNND1, RPL13A, FOS, MAT2A, MX1, CTNNA1, RPL17-C18orf32, UGDH, XRCC6, SRP9, RFPL4A, RBBP4, RPS17, ARPC5, GGPS1, RPL9,
CREBL2, ASPH, NOP56, CTSA, CCT8, ARHGDIA, RPSA, GPNMB, RBM3, SHMT2, NONO, EIF4A2, EIF4A1, CPA1, HSPB1, KRT16, FTL, RPS2
